Disease: lathosterolosis
Species: Homo sapiens
Database: GenCC gene-disease validity submissions
Identifier: MONDO:0011816

Genes (1):
- SC5D (sterol-C5-desaturase): strong (autosomal recessive, Labcorp Genetics (formerly Invitae)) PMID:12189593 PMID:12812989; supportive (autosomal recessive, Orphanet) PMID:12812989; strong (autosomal recessive, PanelApp Australia) PMID:12189593 PMID:12812989; definitive (autosomal recessive, G2P) PMID:12189593 PMID:12812989
